Gene list: Glycerophosphocholine
Species: Homo sapiens
Database: Harmonizome dataset HMDB Metabolites of Enzymes
Description: The glycerol phosphate ester of a phosphocholine. A nutrient with many different roles in human health. (Chemical Entities of Biological Interest Ontology, CHEBI_36313)
Link: http://www.hmdb.ca/metabolites/HMDB00086
Set type: metabolite
Association: protein-metabolite associations by manual literature curation
Measurement: association by literature curation

Genes (15):
ASPG, CLC, ENPP6, GDE1, GPCPD1, LGALS13, LYPLA1, LYPLA2, PLA2G15, PLA2G4A, PLB1, PNPLA6, PNPLA7, PNPLA8, TMEM86B
